protein C-terminal S-isoprenylcysteine carboxyl O-methyltransferase activity
Saccharomyces cerevisiae S288C, Gene Ontology annotations

Catalysis of the reaction: S-adenosyl-L-methionine + protein C-terminal S-farnesyl-L-cysteine = S-adenosyl-L-homocysteine + protein C-terminal S-farnesyl-L-cysteine methyl ester.

Identifier: GO:0004671
Synonyms: protein-S-isoprenylcysteine O-methyltransferase activity
Parent terms: is a protein C-terminal carboxyl O-methyltransferase activity; is a S-adenosylmethionine-dependent methyltransferase activity
Aspect: molecular function
Evidence codes: EXP inferred from experiment; IBA biological aspect of ancestor; IDA direct assay; IEA electronic annotation; IMP mutant phenotype

Genes annotated directly (1):
- STE14 (protein-S-isoprenylcysteine carboxyl O-methyltransferase): enables, IMP PMID:11451995; EXP PMID:15611058; IDA PMID:2050108; IMP PMID:8212897; 2 more
